microRNA set: ATP1B2
Species: Homo sapiens
Database: miEAA, miRTarBase mature

microRNAs (1):
hsa-miR-335-5p
